Organism: Escherichia coli K-12
Source: Gene Ontology annotations
Aspect: biological process
Evidence codes: IBA biological aspect of ancestor; IEA electronic annotation

Genes annotated directly (3):
- guaC (GMP reductase): involved in, IEA
- purB (adenylosuccinate lyase): involved in, IBA
- gmk (guanylate kinase): involved in, IEA

Further genes annotated to more specific terms (83):
add, adk, alsE, amn, apt, atpA, atpB, atpC, atpD, atpE, atpF, atpG, atpH, cyaA, cysQ, dgt, eno, fbaA, feaB, fliI, gapA, glk, gnd, gpmA, gpmM,
gpp, gpt, gsk, guaA, guaB, hpt, mazG, mdh, mutT, nadA, nadB, nadC, nadD, nadE, nadK, nadR, ndk, nudC, pfkA, pfkB, pgi, pgk, pgl, phnN, pncB,
pntA, pntB, prs, purA, purC, purD, purE, purF, purH, purK, purL, purM, purN, purR, purT, purU, pykA, pykF, relA, rpe, rpiA, rpiB, sgcE, spoT, sthA,
talA, talB, tktA, tktB, tpiA, xapA, ytjC, zwf

GO term: purine nucleotide metabolic process
The chemical reactions and pathways involving a purine nucleotide, a compound consisting of nucleoside (a purine base linked to a deoxyribose or ribose sugar) esterified with a phosphate group at either the 3' or 5'-hydroxyl group of the sugar.
Identifier: GO:0006163
Synonyms: purine nucleotide metabolism
Parent terms: is a nucleotide metabolic process; is a purine-containing compound metabolic process
Child terms with annotated genes: purine nucleotide biosynthetic process (51); purine nucleotide catabolic process (20); NADP+ metabolic process (17); purine ribonucleotide metabolic process (53); purine deoxyribonucleotide metabolic process (3); purine nucleotide interconversion (3); NAD+ metabolic process (12); cyclic purine nucleotide metabolic process (1)
